Organism: Drosophila melanogaster
Source: Alliance of Genome Resources curated wild-type expression

Genes expressed here (1):
- NaCP60E (Na channel protein 60E): (adult stage, immunohistochemistry) PMID:12488978

Structure: prothoracic tibial trichoid sensillum
Any trichoid sensillum (FBbt:00005184) that is part of some prothoracic tibia (FBbt:00004665).
Identifier: FBbt:00004280
Synonyms: prothoracic tibial sensillum trichodeum
Parent terms: is a prothoracic leg sensillum; is a trichoid sensillum; part of prothoracic tibia
